ribonucleoside binding
Pseudomonas aeruginosa PAO1, Gene Ontology annotations

Binding to a ribonucleoside, a compound consisting of a purine or pyrimidine nitrogenous base linked to ribose.

Identifier: GO:0032549
Parent terms: is a nucleoside binding
Aspect: molecular function
Evidence codes: IEA electronic annotation

Genes annotated directly (1):
- rpoB (DNA-directed RNA polymerase subunit beta): enables, IEA
